Organism: Mus musculus
Source: miEAA, miRWalk GO mature

microRNAs (5):
mmu-miR-9-5p mmu-miR-758-3p mmu-miR-181a-5p mmu-miR-340-5p mmu-miR-15a-5p

microRNA set: GO0032400 melanosome localization
